# WAY-645899

Organism: Homo sapiens
Source: Probes & Drugs

Targets (7):
- AMPC: biochemical pActivity 6.2
- FTL (ferritin light chain): biochemical pActivity 5.15
- HSD17B10 (hydroxysteroid 17-beta dehydrogenase 10): biochemical pActivity 4.4
- KMT2A (lysine methyltransferase 2A): biochemical pActivity 4.65
- MEN1 (menin 1): biochemical pActivity 4.65
- POLB (DNA polymerase beta): biochemical pActivity 4.1
- SMN1 (survival of motor neuron 1, telomeric): biochemical pActivity 4.45
